WAY-348941
Homo sapiens, Probes & Drugs

Targets (5):
- RAB9A (RAB9A, member RAS oncogene family): biochemical pActivity 5.45
- POLB (DNA polymerase beta): biochemical pActivity 4.1
- RORC (RAR related orphan receptor C): biochemical pActivity 4.65
- MAPT (microtubule associated protein tau): biochemical pActivity 4.92
- NPC1 (NPC intracellular cholesterol transporter 1): biochemical pActivity 5.55
